Gene set: Hedgehog ligand biogenesis
Species: Homo sapiens
Database: Harmonizome dataset Reactome Pathways 2024
Link: https://reactome.org/PathwayBrowser/#/R-HSA-5358346
Set type: pathway
Association: protein-pathway associations from curated pathways
Measurement: association by literature curation

Genes (52):
ADAM17, ADRM1, DERL2, DHH, DISP2, ERLEC1, GPC5, HHAT, IHH, NOTUM, OS9, P4HB, PSMA1, PSMA2, PSMA3, PSMA4, PSMA5, PSMA6, PSMA7, PSMB1, PSMB2, PSMB3, PSMB4, PSMB5, PSMB6,
PSMB7, PSMC1, PSMC2, PSMC3, PSMC4, PSMC5, PSMC6, PSMD1, PSMD11, PSMD12, PSMD13, PSMD14, PSMD2, PSMD3, PSMD6, PSMD7, PSMD8, RPS27A, SCUBE2, SEL1L, SEM1, SHH, SYVN1, UBA52, UBB,
UBC, VCP
